# RTV1 (AT1G49480) (part 3 of 4)

Organism: Arabidopsis thaliana
Source: AGRIS AtRegNet

DAP-seq targets, PMID 27203113, continued:
AT4G10220, AT4G10230, AT4G10270, AT4G10290, AT4G10300, AT4G10320, AT4G10360, AT4G10370, AT4G10390, AT4G10430, AT4G10440, AT4G10450, AT4G10470, AT4G10480, AT4G10490, AT4G10500, AT4G10507, AT4G10530, AT4G10596, AT4G10603, AT4G10613, AT4G10630, AT4G10655, AT4G10680, AT4G10695,
AT4G10730, AT4G10820, AT4G10845, AT4G10860, AT4G10865, AT4G10890, AT4G10895, AT4G10910, AT4G10940, AT4G10955, AT4G10970, AT4G11020, AT4G11040, AT4G11160, AT4G11170, AT4G11175, AT4G11190, AT4G11200, AT4G11210, AT4G11211, AT4G11290, AT4G11300, AT4G11310, AT4G11320, AT4G11340,
AT4G11350, AT4G11385, AT4G11393, AT4G11400, AT4G11405, AT4G11430, AT4G11440, AT4G11450, AT4G11500, AT4G11521, AT4G11642, AT4G11655, AT4G11730, AT4G11790, AT4G11800, AT4G11810, AT4G11870, AT4G11930, AT4G11940, AT4G11945, AT4G11950, AT4G11970, AT4G12000, AT4G12050, AT4G12060,
AT4G12065, AT4G12100, AT4G12130, AT4G12140, AT4G12270, AT4G12360, AT4G12370, AT4G12382, AT4G12405, AT4G12410, AT4G12423, AT4G12426, AT4G12432, AT4G12450, AT4G12490, AT4G12510, AT4G12520, AT4G12530, AT4G12617, AT4G12650, AT4G12690, AT4G12790, AT4G12820, AT4G12825, AT4G12870,
AT4G12900, AT4G12917, AT4G12930, AT4G12940, AT4G12950, AT4G13000, AT4G13010, AT4G13030, AT4G13040, AT4G13060, AT4G13100, AT4G13170, AT4G13190, AT4G13200, AT4G13230, AT4G13245, AT4G13261, AT4G13263, AT4G13265, AT4G13320, AT4G13330, AT4G13400, AT4G13445, AT4G13455, AT4G13470,
AT4G13490, AT4G13495, AT4G13500, AT4G13505, AT4G13530, AT4G13575, AT4G13590, AT4G13600, AT4G13611, AT4G13615, AT4G13620, AT4G13630, AT4G13650, AT4G13680, AT4G13690, AT4G13730, AT4G13760, AT4G13790, AT4G13800, AT4G13885, AT4G13918, AT4G13960, AT4G13970, AT4G13992, AT4G13996,
AT4G14020, AT4G14060, AT4G14105, AT4G14135, AT4G14160, AT4G14200, AT4G14240, AT4G14250, AT4G14251, AT4G14272, AT4G14301, AT4G14350, AT4G14358, AT4G14370, AT4G14380, AT4G14403, AT4G14470, AT4G14548, AT4G14615, AT4G14620, AT4G14622, AT4G14650, AT4G14720, AT4G14730, AT4G14740,
AT4G14743, AT4G14746, AT4G14780, AT4G14805, AT4G14820, AT4G14900, AT4G14920, AT4G14930, AT4G14990, AT4G15000, AT4G15053, AT4G15080, AT4G15150, AT4G15160, AT4G15260, AT4G15270, AT4G15390, AT4G15430, AT4G15450, AT4G15460, AT4G15470, AT4G15563, AT4G15610, AT4G15630, AT4G15640,
AT4G15650, AT4G15680, AT4G15690, AT4G15710, AT4G15715, AT4G15720, AT4G15730, AT4G15755, AT4G15790, AT4G15860, AT4G15970, AT4G15975, AT4G15980, AT4G16000, AT4G16024, AT4G16030, AT4G16040, AT4G16045, AT4G16100, AT4G16141, AT4G16146, AT4G16150, AT4G16200, AT4G16235, AT4G16460,
AT4G16500, AT4G16580, AT4G16610, AT4G16630, AT4G16640, AT4G16670, AT4G16720, AT4G16745, AT4G16748, AT4G16750, AT4G16770, AT4G16790, AT4G16807, AT4G16810, AT4G16830, AT4G16850, AT4G16935, AT4G17000, AT4G17270, AT4G17280, AT4G17486, AT4G17505, AT4G17512, AT4G17590, AT4G17670,
AT4G17680, AT4G17800, AT4G17810, AT4G17850, AT4G17860, AT4G17900, AT4G17914, AT4G17915, AT4G17920, AT4G17990, AT4G17998, AT4G18000, AT4G18030, AT4G18070, AT4G18100, AT4G18150, AT4G18250, AT4G18255, AT4G18260, AT4G18282, AT4G18310, AT4G18320, AT4G18335, AT4G18340, AT4G18380,
AT4G18395, AT4G18425, AT4G18440, AT4G18500, AT4G18540, AT4G18570, AT4G18596, AT4G18650, AT4G18660, AT4G18680, AT4G18720, AT4G18820, AT4G18823, AT4G18850, AT4G18900, AT4G18975, AT4G19095, AT4G19110, AT4G19112, AT4G19160, AT4G19200, AT4G19220, AT4G19239, AT4G19240, AT4G19360,
AT4G19400, AT4G19410, AT4G19420, AT4G19430, AT4G19480, AT4G19500, AT4G19510, AT4G19520, AT4G19530, AT4G19670, AT4G19720, AT4G19730, AT4G19740, AT4G19750, AT4G19760, AT4G19770, AT4G19780, AT4G19800, AT4G19820, AT4G19829, AT4G19950, AT4G19980, AT4G20040, AT4G20190, AT4G20200,
AT4G20220, AT4G20230, AT4G20250, AT4G20290, AT4G20310, AT4G20320, AT4G20340, AT4G20450, AT4G20460, AT4G20470, AT4G20730, AT4G20770, AT4G20800, AT4G20830, AT4G20880, AT4G21060, AT4G21192, AT4G21213, AT4G21215, AT4G21216, AT4G21250, AT4G21360, AT4G21363, AT4G21437, AT4G21500,
AT4G21570, AT4G21700, AT4G21740, AT4G21745, AT4G21865, AT4G21895, AT4G21902, AT4G21910, AT4G21920, AT4G21970, AT4G22000, AT4G22020, AT4G22060, AT4G22066, AT4G22090, AT4G22170, AT4G22190, AT4G22212, AT4G22214, AT4G22217, AT4G22230, AT4G22233, AT4G22250, AT4G22265, AT4G22360,
AT4G22470, AT4G22485, AT4G22490, AT4G22545, AT4G22580, AT4G22592, AT4G22610, AT4G22635, AT4G22650, AT4G22750, AT4G22753, AT4G22770, AT4G22785, AT4G22790, AT4G22800, AT4G22820, AT4G22980, AT4G23030, AT4G23040, AT4G23080, AT4G23090, AT4G23103, AT4G23110, AT4G23120, AT4G23390,
AT4G23420, AT4G23440, AT4G23490, AT4G23493, AT4G23500, AT4G23515, AT4G23670, AT4G23720, AT4G23730, AT4G23740, AT4G23760, AT4G23770, AT4G23840, AT4G23870, AT4G23970, AT4G24025, AT4G24050, AT4G24130, AT4G24350, AT4G24590, AT4G24630, AT4G24700, AT4G24760, AT4G24780, AT4G24790,
AT4G24810, AT4G24820, AT4G25030, AT4G25040, AT4G25235, AT4G25250, AT4G25310, AT4G25315, AT4G25320, AT4G25410, AT4G25610, AT4G25620, AT4G25690, AT4G25740, AT4G25800, AT4G25835, AT4G25870, AT4G25930, AT4G25940, AT4G26005, AT4G26010, AT4G26020, AT4G26040, AT4G26190, AT4G26210,
AT4G26255, AT4G26280, AT4G26370, AT4G26385, AT4G26470, AT4G26490, AT4G26555, AT4G26582, AT4G26620, AT4G26650, AT4G26710, AT4G26920, AT4G26940, AT4G26950, AT4G27020, AT4G27052, AT4G27220, AT4G27240, AT4G27270, AT4G27350, AT4G27360, AT4G27415, AT4G27450, AT4G27620, AT4G27657,
AT4G27740, AT4G27850, AT4G27852, AT4G27880, AT4G27930, AT4G28000, AT4G28020, AT4G28080, AT4G28088, AT4G28140, AT4G28240, AT4G28310, AT4G28570, AT4G28690, AT4G28703, AT4G28811, AT4G28820, AT4G28840, AT4G28930, AT4G28940, AT4G29035, AT4G29100, AT4G29103, AT4G29310, AT4G29440,
AT4G29630, AT4G29654, AT4G29710, AT4G29735, AT4G29750, AT4G29780, AT4G29905, AT4G29920, AT4G29930, AT4G29950, AT4G29970, AT4G30020, AT4G30030, AT4G30040, AT4G30060, AT4G30090, AT4G30097, AT4G30130, AT4G30170, AT4G30180, AT4G30250, AT4G30260, AT4G30350, AT4G30410, AT4G30460,
AT4G30470, AT4G30770, AT4G30790, AT4G30800, AT4G30970, AT4G31020, AT4G31110, AT4G31130, AT4G31170, AT4G31190, AT4G31270, AT4G31290, AT4G31320, AT4G31330, AT4G31340, AT4G31350, AT4G31410, AT4G31450, AT4G31620, AT4G31630, AT4G31640, AT4G31680, AT4G31880, AT4G31890, AT4G31960,
AT4G31980, AT4G32020, AT4G32030, AT4G32090, AT4G32100, AT4G32105, AT4G32110, AT4G32140, AT4G32240, AT4G32290, AT4G32330, AT4G32340, AT4G32342, AT4G32378, AT4G32480, AT4G32510, AT4G32530, AT4G32630, AT4G32640, AT4G32760, AT4G32780, AT4G32860, AT4G32920, AT4G32924, AT4G32950,
AT4G32970, AT4G33040, AT4G33070, AT4G33080, AT4G33110, AT4G33150, AT4G33160, AT4G33180, AT4G33230, AT4G33420, AT4G33440, AT4G33700, AT4G33740, AT4G33770, AT4G33780, AT4G33810, AT4G33830, AT4G33840, AT4G33860, AT4G33870, AT4G33890, AT4G33905, AT4G33920, AT4G33930, AT4G33960,
AT4G33970, AT4G33980, AT4G33985, AT4G34170, AT4G34180, AT4G34290, AT4G34310, AT4G34320, AT4G34360, AT4G34380, AT4G34400, AT4G34419, AT4G34500, AT4G34540, AT4G34560, AT4G34588, AT4G34600, AT4G34670, AT4G34695, AT4G34750, AT4G34760, AT4G34770, AT4G34790, AT4G34950, AT4G34960,
AT4G35070, AT4G35120, AT4G35160, AT4G35240, AT4G35270, AT4G35295, AT4G35320, AT4G35335, AT4G35380, AT4G35510, AT4G35670, AT4G35720, AT4G35733, AT4G35820, AT4G35985, AT4G36010, AT4G36105, AT4G36120, AT4G36170, AT4G36190, AT4G36195, AT4G36230, AT4G36245, AT4G36268, AT4G36370,
AT4G36460, AT4G36500, AT4G36520, AT4G36560, AT4G36580, AT4G36590, AT4G36600, AT4G36610, AT4G36700, AT4G36750, AT4G36791, AT4G36860, AT4G36925, AT4G36970, AT4G36980, AT4G36988, AT4G37022, AT4G37030, AT4G37080, AT4G37090, AT4G37100, AT4G37180, AT4G37235, AT4G37240, AT4G37250,
AT4G37280, AT4G37290, AT4G37380, AT4G37409, AT4G37420, AT4G37432, AT4G37520, AT4G37530, AT4G37550, AT4G37553, AT4G37570, AT4G37620, AT4G37810, AT4G37850, AT4G37880, AT4G37895, AT4G37950, AT4G38070, AT4G38480, AT4G38520, AT4G38810, AT4G38900, AT4G38932, AT4G38980, AT4G39050,
AT4G39060, AT4G39110, AT4G39300, AT4G39345, AT4G39380, AT4G39550, AT4G39580, AT4G39600, AT4G39670, AT4G39672, AT4G39810, AT4G39820, AT4G39840, AT4G39860, AT4G39952, AT4G39970, AT4G40000, AT4G40065, AT5G01030, AT5G01070, AT5G01080, AT5G01090, AT5G01170, AT5G01200, AT5G01210,
AT5G01215, AT5G01280, AT5G01300, AT5G01320, AT5G01350, AT5G01380, AT5G01390, AT5G01542, AT5G01670, AT5G01720, AT5G01740, AT5G01750, AT5G01760, AT5G01849, AT5G01860, AT5G01890, AT5G01910, AT5G02025, AT5G02050, AT5G02090, AT5G02180, AT5G02220, AT5G02230, AT5G02240, AT5G02330,
AT5G02350, AT5G02420, AT5G02430, AT5G02450, AT5G02460, AT5G02480, AT5G02530, AT5G02540, AT5G02550, AT5G02570, AT5G02590, AT5G02610, AT5G02640, AT5G02680, AT5G02730, AT5G02910, AT5G03020, AT5G03030, AT5G03050, AT5G03090, AT5G03130, AT5G03140, AT5G03180, AT5G03230, AT5G03250,
AT5G03330, AT5G03370, AT5G03400, AT5G03430, AT5G03445, AT5G03510, AT5G03580, AT5G03590, AT5G03660, AT5G03668, AT5G03705, AT5G03750, AT5G03775, AT5G03820, AT5G03830, AT5G03837, AT5G03850, AT5G03880, AT5G03905, AT5G03944, AT5G03970, AT5G04045, AT5G04090, AT5G04120, AT5G04160,
AT5G04250, AT5G04347, AT5G04380, AT5G04386, AT5G04440, AT5G04500, AT5G04520, AT5G04550, AT5G04670, AT5G04680, AT5G04730, AT5G04750, AT5G04760, AT5G04780, AT5G04810, AT5G04830, AT5G04860, AT5G04920, AT5G04960, AT5G05020, AT5G05025, AT5G05030, AT5G05040, AT5G05060, AT5G05070,
AT5G05090, AT5G05110, AT5G05140, AT5G05180, AT5G05190, AT5G05250, AT5G05280, AT5G05282, AT5G05310, AT5G05330, AT5G05360, AT5G05450, AT5G05600, AT5G05657, AT5G05790, AT5G05795, AT5G05830, AT5G05840, AT5G06010, AT5G06020, AT5G06040, AT5G06043, AT5G06060, AT5G06180, AT5G06260,
AT5G06270, AT5G06330, AT5G06490, AT5G06560, AT5G06610, AT5G06630, AT5G06634, AT5G06660, AT5G06685, AT5G06730, AT5G06750, AT5G06755, AT5G06770, AT5G06790, AT5G06930, AT5G07020, AT5G07150, AT5G07215, AT5G07225, AT5G07310, AT5G07322, AT5G07400, AT5G07410, AT5G07430, AT5G07580,
AT5G07630, AT5G07685, AT5G07790, AT5G07800, AT5G07940, AT5G08139, AT5G08180, AT5G08200, AT5G08240, AT5G08305, AT5G08360, AT5G08430, AT5G08450, AT5G08460, AT5G08630, AT5G08750, AT5G08760, AT5G09225, AT5G09340, AT5G09345, AT5G09370, AT5G09460, AT5G09461, AT5G09462, AT5G09463,
AT5G09490, AT5G09560, AT5G09630, AT5G09711, AT5G09755, AT5G09800, AT5G09820, AT5G09850, AT5G09876, AT5G09880, AT5G09960, AT5G09976, AT5G10010, AT5G10020, AT5G10060, AT5G10130, AT5G10150, AT5G10210, AT5G10310, AT5G10340, AT5G10350, AT5G10570, AT5G10590, AT5G10605, AT5G10625,
AT5G10630, AT5G10650, AT5G10750, AT5G10760, AT5G10890, AT5G10920, AT5G10946, AT5G10960, AT5G10970, AT5G11000, AT5G11070, AT5G11080, AT5G11090, AT5G11130, AT5G11220, AT5G11310, AT5G11370, AT5G11460, AT5G11560, AT5G11580, AT5G11610, AT5G11660, AT5G11850, AT5G11910, AT5G11930,
AT5G11940, AT5G11960, AT5G12000, AT5G12050, AT5G12060, AT5G12260, AT5G12340, AT5G12450, AT5G12900, AT5G12910, AT5G12970, AT5G12980, AT5G13090, AT5G13181, AT5G13240, AT5G13250, AT5G13260, AT5G13340, AT5G13360, AT5G13370, AT5G13430, AT5G13440, AT5G13548, AT5G13560, AT5G13590,
AT5G13825, AT5G13830, AT5G13940, AT5G14160, AT5G14210, AT5G14350, AT5G14410, AT5G14450, AT5G14470, AT5G14500, AT5G14510, AT5G14690, AT5G14700, AT5G14720, AT5G14790, AT5G14860, AT5G14880, AT5G14900, AT5G14940, AT5G14995, AT5G15000, AT5G15030, AT5G15050, AT5G15060, AT5G15110,
AT5G15120, AT5G15140, AT5G15190, AT5G15200, AT5G15220, AT5G15270, AT5G15320, AT5G15420, AT5G15430, AT5G15560, AT5G15680, AT5G15710, AT5G15740, AT5G15790, AT5G15802, AT5G16030, AT5G16070, AT5G16110, AT5G16120, AT5G16230, AT5G16453, AT5G16460, AT5G16567, AT5G16700, AT5G16720,
AT5G16730, AT5G16740, AT5G16870, AT5G17010, AT5G17070, AT5G17180, AT5G17360, AT5G17390, AT5G17410, AT5G17440, AT5G17470, AT5G17540, AT5G17560, AT5G17570, AT5G17590, AT5G17700, AT5G17720, AT5G17795, AT5G17820, AT5G17850, AT5G17930, AT5G18065, AT5G18220, AT5G18245, AT5G18260,
AT5G18310, AT5G18330, AT5G18340, AT5G18350, AT5G18403, AT5G18404, AT5G18450, AT5G18460, AT5G18470, AT5G18500, AT5G18550, AT5G18590, AT5G18600, AT5G18610, AT5G18640, AT5G18740, AT5G18750, AT5G18780, AT5G18840, AT5G18920, AT5G18940, AT5G18980, AT5G19015, AT5G19025, AT5G19030,
AT5G19050, AT5G19070, AT5G19090, AT5G19095, AT5G19130, AT5G19165, AT5G19170, AT5G19172, AT5G19175, AT5G19230, AT5G19240, AT5G19250, AT5G19257, AT5G19270, AT5G19480, AT5G19590, AT5G19630, AT5G19640, AT5G19700, AT5G19710, AT5G19870, AT5G19900, AT5G19920, AT5G20000, AT5G20030,
AT5G20045, AT5G20050, AT5G20100, AT5G20110, AT5G20200, AT5G20225, AT5G20260, AT5G20370, AT5G20390, AT5G20440, AT5G20460, AT5G20600, AT5G20640, AT5G20670, AT5G20700, AT5G20810, AT5G20820, AT5G20840, AT5G20860, AT5G20940, AT5G20950, AT5G21080, AT5G21090, AT5G21100, AT5G21105,
AT5G21125, AT5G21222, AT5G21280, AT5G21535, AT5G21950, AT5G21960, AT5G22050, AT5G22080, AT5G22090, AT5G22100, AT5G22140, AT5G22170, AT5G22210, AT5G22310, AT5G22390, AT5G22460, AT5G22480, AT5G22490, AT5G22555, AT5G22560, AT5G22580, AT5G22600, AT5G22608, AT5G22620, AT5G22730,
AT5G22760, AT5G22780, AT5G22850, AT5G22860, AT5G22890, AT5G22930, AT5G22990, AT5G23027, AT5G23035, AT5G23110, AT5G23130, AT5G23160, AT5G23235, AT5G23250, AT5G23280, AT5G23350, AT5G23380, AT5G23400, AT5G23405, AT5G23460, AT5G23550, AT5G23665, AT5G23680, AT5G23700, AT5G23820,
AT5G23870, AT5G23950, AT5G23989, AT5G24000, AT5G24100, AT5G24155, AT5G24165, AT5G24170, AT5G24180, AT5G24190, AT5G24200, AT5G24205, AT5G24206, AT5G24210, AT5G24220, AT5G24230, AT5G24240, AT5G24260, AT5G24313, AT5G24318, AT5G24320, AT5G24355, AT5G24370, AT5G24430, AT5G24500,
AT5G24557, AT5G24570, AT5G24580, AT5G24593, AT5G24600, AT5G24610, AT5G24620, AT5G24680, AT5G24690, AT5G24710, AT5G24760, AT5G24820, AT5G24830, AT5G24870, AT5G24879, AT5G24880, AT5G24890, AT5G24915, AT5G24990, AT5G25000, AT5G25020, AT5G25030, AT5G25040, AT5G25045, AT5G25050,
AT5G25102, AT5G25200, AT5G25210, AT5G25260, AT5G25270, AT5G25280, AT5G25305, AT5G25310, AT5G25360, AT5G25400, AT5G25410, AT5G25415, AT5G25420, AT5G25422, AT5G25430, AT5G25451, AT5G25490, AT5G25510, AT5G25530, AT5G25590, AT5G25615, AT5G25754, AT5G25757, AT5G25770, AT5G25800,
AT5G25820, AT5G25840, AT5G25850, AT5G25920, AT5G25940, AT5G25970, AT5G25990, AT5G26010, AT5G26015, AT5G26020, AT5G26080, AT5G26090, AT5G26100, AT5G26150, AT5G26160, AT5G26220, AT5G26233, AT5G26250, AT5G26260, AT5G26270, AT5G26280, AT5G26286, AT5G26290, AT5G26300, AT5G26320,
AT5G26330, AT5G26350, AT5G26360, AT5G26582, AT5G26590, AT5G26610, AT5G26617, AT5G26620, AT5G26622, AT5G26630, AT5G26670, AT5G26673, AT5G26700, AT5G26717, AT5G26731, AT5G26749, AT5G26790, AT5G26840, AT5G26850, AT5G26890, AT5G26912, AT5G26970, AT5G26990, AT5G27140, AT5G27160,
AT5G27220, AT5G27230, AT5G27238, AT5G27340, AT5G27345, AT5G27370, AT5G27430, AT5G27460, AT5G27480, AT5G27490, AT5G27495, AT5G27510, AT5G27530, AT5G27603, AT5G27606, AT5G27690, AT5G27700, AT5G27730, AT5G27750, AT5G27760, AT5G27810, AT5G27820, AT5G27845, AT5G27850, AT5G27870,
AT5G27880, AT5G27895, AT5G27902, AT5G27920, AT5G27925, AT5G27967, AT5G27970, AT5G28000, AT5G28040, AT5G28050, AT5G28052, AT5G28073, AT5G28076, AT5G28143, AT5G28150, AT5G28190, AT5G28200, AT5G28210, AT5G28235, AT5G28237, AT5G28262, AT5G28280, AT5G28287, AT5G28295, AT5G28300,
AT5G28400, AT5G28410, AT5G28463, AT5G28465, AT5G28469, AT5G28470, AT5G28487, AT5G28491, AT5G28495, AT5G28500, AT5G28523, AT5G28524, AT5G28525, AT5G28535, AT5G28545, AT5G28550, AT5G28560, AT5G28580, AT5G28641, AT5G28642, AT5G28672, AT5G28675, AT5G28690, AT5G28698, AT5G28720,
AT5G28773, AT5G28776, AT5G28824, AT5G28830, AT5G28886, AT5G28892, AT5G28894, AT5G28897, AT5G28910, AT5G28916, AT5G28919, AT5G28920, AT5G28950, AT5G28960, AT5G29015, AT5G29058, AT5G29550, AT5G29560, AT5G29602, AT5G29624, AT5G30060, AT5G30490, AT5G30495, AT5G30532, AT5G30584,
AT5G31804, AT5G31807, AT5G31821, AT5G32103, AT5G32400, AT5G32440, AT5G32470, AT5G32613, AT5G32621, AT5G32628, AT5G32690, AT5G32975, AT5G33000, AT5G33070, AT5G33175, AT5G33251, AT5G33260, AT5G33270, AT5G33280, AT5G33285, AT5G33300, AT5G33303, AT5G33315, AT5G33330, AT5G33365,
AT5G33390, AT5G33398, AT5G33404, AT5G34686, AT5G34780, AT5G34828, AT5G34840, AT5G34847, AT5G34849, AT5G34852, AT5G34871, AT5G34882, AT5G34887, AT5G34920, AT5G34925, AT5G34930, AT5G34945, AT5G35050, AT5G35073, AT5G35090, AT5G35100, AT5G35118, AT5G35120, AT5G35140, AT5G35160,
AT5G35170, AT5G35180, AT5G35200, AT5G35207, AT5G35230, AT5G35250, AT5G35290, AT5G35336, AT5G35339, AT5G35340, AT5G35341, AT5G35356, AT5G35370, AT5G35375, AT5G35405, AT5G35413, AT5G35416, AT5G35420, AT5G35425, AT5G35460, AT5G35470, AT5G35480, AT5G35525, AT5G35526, AT5G35555,
AT5G35560, AT5G35570, AT5G35575, AT5G35580, AT5G35601, AT5G35605, AT5G35607, AT5G35610, AT5G35680, AT5G35688, AT5G35690, AT5G35695, AT5G35698, AT5G35710, AT5G35720, AT5G35730, AT5G35732, AT5G35735, AT5G35736, AT5G35753, AT5G35760, AT5G35780, AT5G35796, AT5G35798, AT5G35800,
AT5G35805, AT5G35810, AT5G35830, AT5G35860, AT5G35870, AT5G35880, AT5G35914, AT5G35926, AT5G35932, AT5G35940, AT5G35945, AT5G35950, AT5G35960, AT5G35970, AT5G35995, AT5G36015, AT5G36080, AT5G36090, AT5G36125, AT5G36130, AT5G36160, AT5G36200, AT5G36226, AT5G36260, AT5G36270,
AT5G36280, AT5G36290, AT5G36293, AT5G36296, AT5G36297, AT5G36300, AT5G36925, AT5G36935, AT5G36937, AT5G36960, AT5G36980, AT5G36990, AT5G37000, AT5G37010, AT5G37030, AT5G37070, AT5G37110, AT5G37120, AT5G37140, AT5G37150, AT5G37170, AT5G37175, AT5G37240, AT5G37250, AT5G37270,
AT5G37310, AT5G37360, AT5G37380, AT5G37381, AT5G37440, AT5G37470, AT5G37473, AT5G37474, AT5G37475, AT5G37476, AT5G37478, AT5G37480, AT5G37485, AT5G37520, AT5G37530, AT5G37540, AT5G37550, AT5G37560, AT5G37610, AT5G37620, AT5G37690, AT5G37710, AT5G37740, AT5G37790, AT5G37795,
AT5G37840, AT5G37872, AT5G37880, AT5G37890, AT5G37900, AT5G37930, AT5G37940, AT5G37950, AT5G37960, AT5G37970, AT5G37980, AT5G37990, AT5G38000, AT5G38005, AT5G38010, AT5G38020, AT5G38030, AT5G38037, AT5G38090, AT5G38096, AT5G38130, AT5G38180, AT5G38190, AT5G38192, AT5G38197,
AT5G38200, AT5G38212, AT5G38220, AT5G38230, AT5G38270, AT5G38275, AT5G38310, AT5G38344, AT5G38350, AT5G38378, AT5G38440, AT5G38460, AT5G38490, AT5G38510, AT5G38540, AT5G38550, AT5G38570, AT5G38600, AT5G38610, AT5G38620, AT5G38690, AT5G38700, AT5G38710, AT5G38720, AT5G38750,
AT5G38780, AT5G38790, AT5G38810, AT5G38820, AT5G38840, AT5G38900, AT5G38920, AT5G38930, AT5G38950, AT5G38960, AT5G38975, AT5G38980, AT5G39000, AT5G39024, AT5G39095, AT5G39110, AT5G39200, AT5G39205, AT5G39220, AT5G39230, AT5G39240, AT5G39245, AT5G39250, AT5G39330, AT5G39365,
AT5G39380, AT5G39430, AT5G39450, AT5G39470, AT5G39471, AT5G39473, AT5G39480, AT5G39493, AT5G39530, AT5G39532, AT5G39540, AT5G39560, AT5G39590, AT5G39600, AT5G39645, AT5G39730, AT5G39770, AT5G39785, AT5G39850, AT5G39865, AT5G39870, AT5G39880, AT5G39900, AT5G39910, AT5G39995,
AT5G40000, AT5G40040, AT5G40050, AT5G40140, AT5G40270, AT5G40310, AT5G40316, AT5G40340, AT5G40348, AT5G40450, AT5G40460, AT5G40470, AT5G40490, AT5G40540, AT5G40600, AT5G40605, AT5G40620, AT5G40630, AT5G40640, AT5G40660, AT5G40700, AT5G40710, AT5G40830, AT5G40900, AT5G40920,
AT5G40945, AT5G40970, AT5G41050, AT5G41060, AT5G41110, AT5G41130, AT5G41140, AT5G41180, AT5G41280, AT5G41290, AT5G41310, AT5G41320, AT5G41380, AT5G41390, AT5G41400, AT5G41401, AT5G41430, AT5G41470, AT5G41490, AT5G41550, AT5G41560, AT5G41605, AT5G41614, AT5G41630, AT5G41650,
AT5G41710, AT5G41720, AT5G41761, AT5G41780, AT5G41800, AT5G41830, AT5G41890, AT5G41900, AT5G41940, AT5G41980, AT5G41992, AT5G42000, AT5G42010, AT5G42070, AT5G42170, AT5G42200, AT5G42203, AT5G42210, AT5G42223, AT5G42232, AT5G42250, AT5G42265, AT5G42310, AT5G42320, AT5G42360,
AT5G42405, AT5G42410, AT5G42420, AT5G42445, AT5G42470, AT5G42510, AT5G42530, AT5G42591, AT5G42610, AT5G42620, AT5G42635, AT5G42640, AT5G42645, AT5G42660, AT5G42670, AT5G42680, AT5G42690, AT5G42720, AT5G42740, AT5G42760, AT5G42785, AT5G42830, AT5G42860, AT5G42895, AT5G42910,
AT5G42930, AT5G42940, AT5G42950, AT5G42955, AT5G43000, AT5G43040, AT5G43065, AT5G43066, AT5G43100, AT5G43150, AT5G43180, AT5G43196, AT5G43200, AT5G43210, AT5G43260, AT5G43390, AT5G43401, AT5G43415, AT5G43420, AT5G43530, AT5G43560, AT5G43620, AT5G43640, AT5G43670, AT5G43695,
AT5G43710, AT5G43740, AT5G43745, AT5G43790, AT5G43800, AT5G43830, AT5G43870, AT5G43910, AT5G43920, AT5G44010, AT5G44020, AT5G44050, AT5G44060, AT5G44150, AT5G44220, AT5G44230, AT5G44255, AT5G44260, AT5G44265, AT5G44360, AT5G44417, AT5G44418, AT5G44440, AT5G44470, AT5G44495,
AT5G44500, AT5G44520, AT5G44550, AT5G44565, AT5G44568, AT5G44572, AT5G44574, AT5G44582, AT5G44585, AT5G44600, AT5G44630, AT5G44660, AT5G44680, AT5G44690, AT5G44705, AT5G44730, AT5G44760, AT5G44770, AT5G44820, AT5G44830, AT5G44850, AT5G44860, AT5G44925, AT5G44940, AT5G44950,
AT5G45000, AT5G45030, AT5G45095, AT5G45120, AT5G45180, AT5G45190, AT5G45200, AT5G45210, AT5G45220, AT5G45230, AT5G45240, AT5G45275, AT5G45276, AT5G45280, AT5G45290, AT5G45350, AT5G45428, AT5G45440, AT5G45450, AT5G45470, AT5G45480, AT5G45500, AT5G45510, AT5G45560, AT5G45590,
AT5G45630, AT5G45640, AT5G45650, AT5G45660, AT5G45790, AT5G45840, AT5G45850, AT5G45880, AT5G45950, AT5G45960, AT5G45973, AT5G46000, AT5G46025, AT5G46080, AT5G46115, AT5G46120, AT5G46130, AT5G46150, AT5G46160, AT5G46170, AT5G46195, AT5G46200, AT5G46220, AT5G46230, AT5G46295,
AT5G46310, AT5G46320, AT5G46325, AT5G46550, AT5G46580, AT5G46595, AT5G46600, AT5G46610, AT5G46620, AT5G46640, AT5G46645, AT5G46660, AT5G46710, AT5G46720, AT5G46820, AT5G46840, AT5G46850, AT5G46871, AT5G46900, AT5G46910, AT5G46915, AT5G46930, AT5G46970, AT5G46990, AT5G47020,
AT5G47050, AT5G47060, AT5G47070, AT5G47090, AT5G47150, AT5G47160, AT5G47225, AT5G47229, AT5G47306, AT5G47400, AT5G47420, AT5G47590, AT5G47620, AT5G47818, AT5G47830, AT5G47940, AT5G47950, AT5G48050, AT5G48110, AT5G48140, AT5G48175, AT5G48220, AT5G48270, AT5G48290, AT5G48310,
AT5G48360, AT5G48370, AT5G48420, AT5G48460, AT5G48480, AT5G48500, AT5G48510, AT5G48515, AT5G48560, AT5G48570, AT5G48590, AT5G48595, AT5G48630, AT5G48655, AT5G48657, AT5G48675, AT5G48680, AT5G48710, AT5G48730, AT5G48740, AT5G48790, AT5G48830, AT5G48860, AT5G48900, AT5G48970,
AT5G48980, AT5G49130, AT5G49138, AT5G49140, AT5G49215, AT5G49250, AT5G49260, AT5G49280, AT5G49320, AT5G49334, AT5G49370, AT5G49420, AT5G49440, AT5G49448, AT5G49465, AT5G49470, AT5G49580, AT5G49640, AT5G49665, AT5G49700, AT5G49746, AT5G49760, AT5G49770, AT5G49780, AT5G49790,
AT5G49800, AT5G49850, AT5G49860, AT5G49870, AT5G50000, AT5G50020, AT5G50040, AT5G50050, AT5G50070, AT5G50090, AT5G50115, AT5G50120, AT5G50140, AT5G50150, AT5G50170, AT5G50175, AT5G50220, AT5G50290, AT5G50310, AT5G50361, AT5G50450, AT5G50500, AT5G50740, AT5G50760, AT5G50801,
AT5G50805, AT5G50840, AT5G50860, AT5G50915, AT5G51000, AT5G51055, AT5G51105, AT5G51260, AT5G51270, AT5G51280, AT5G51340, AT5G51380, AT5G51410, AT5G51510, AT5G51570, AT5G51590, AT5G51650, AT5G51670, AT5G51680, AT5G51740, AT5G51780, AT5G51790, AT5G51812, AT5G51830, AT5G51845,
AT5G51890, AT5G51910, AT5G51920, AT5G51960, AT5G52010, AT5G52020, AT5G52030, AT5G52050, AT5G52055, AT5G52070, AT5G52150, AT5G52160, AT5G52272, AT5G52450, AT5G52480, AT5G52500, AT5G52530, AT5G52540, AT5G52605, AT5G52610, AT5G52650, AT5G52660, AT5G52680, AT5G52690, AT5G52700,
AT5G52710, AT5G52720, AT5G52730, AT5G52740, AT5G52820, AT5G52840, AT5G52850, AT5G52882, AT5G52890, AT5G52901, AT5G52970, AT5G53020, AT5G53030, AT5G53135, AT5G53140, AT5G53144, AT5G53205, AT5G53220, AT5G53330, AT5G53410, AT5G53420, AT5G53451, AT5G53480, AT5G53486, AT5G53500,
AT5G53540, AT5G53588, AT5G53590, AT5G53592, AT5G53610, AT5G53620, AT5G53670, AT5G53720, AT5G53730, AT5G53750, AT5G53780, AT5G53790, AT5G53800, AT5G53820, AT5G53900, AT5G53960, AT5G54000, AT5G54020, AT5G54030, AT5G54040, AT5G54050, AT5G54130, AT5G54145, AT5G54148, AT5G54150,
AT5G54165, AT5G54200, AT5G54215, AT5G54220, AT5G54240, AT5G54300, AT5G54330, AT5G54340, AT5G54360, AT5G54400, AT5G54520, AT5G54530, AT5G54531, AT5G54560, AT5G54569, AT5G54620, AT5G54700, AT5G54710, AT5G54720, AT5G54780, AT5G54830, AT5G54865, AT5G54870, AT5G54930, AT5G54990,
AT5G55040, AT5G55110, AT5G55132, AT5G55270, AT5G55320, AT5G55370, AT5G55410, AT5G55530, AT5G55550, AT5G55560, AT5G55620, AT5G55690, AT5G55770, AT5G55780, AT5G55790, AT5G55800, AT5G55855, AT5G55893, AT5G56040, AT5G56075, AT5G56100, AT5G56200, AT5G56240, AT5G56260, AT5G56310,
AT5G56368, AT5G56380, AT5G56420, AT5G56440, AT5G56452, AT5G56460, AT5G56520, AT5G56530, AT5G56560, AT5G56570, AT5G56710, AT5G56850, AT5G56865, AT5G56890, AT5G56960, AT5G56975, AT5G56980, AT5G56990, AT5G57040, AT5G57100, AT5G57120, AT5G57123, AT5G57126, AT5G57130, AT5G57150,
AT5G57170, AT5G57181, AT5G57200, AT5G57210, AT5G57270, AT5G57300, AT5G57330, AT5G57391, AT5G57400, AT5G57480, AT5G57500, AT5G57565, AT5G57625, AT5G57655, AT5G57670, AT5G57700, AT5G57710, AT5G57720, AT5G57730, AT5G57785, AT5G57790, AT5G58100, AT5G58120, AT5G58370, AT5G58375,
AT5G58400, AT5G58410, AT5G58412, AT5G58530, AT5G58540, AT5G58620, AT5G58810, AT5G58820, AT5G58830, AT5G58840, AT5G58880, AT5G58900, AT5G58920, AT5G58950, AT5G59000, AT5G59020, AT5G59050, AT5G59130, AT5G59210, AT5G59350, AT5G59390, AT5G59760, AT5G59770, AT5G59790, AT5G59990,
AT5G60000, AT5G60190, AT5G60330, AT5G60370, AT5G60460, AT5G60470, AT5G60548, AT5G60670, AT5G60680, AT5G60700, AT5G60710, AT5G60720, AT5G60750, AT5G60760, AT5G60800, AT5G60805, AT5G60820, AT5G60966, AT5G61090, AT5G61100, AT5G61120, AT5G61140, AT5G61170, AT5G61260, AT5G61290,
AT5G61340, AT5G61345, AT5G61350, AT5G61360, AT5G61412, AT5G61470, AT5G61490, AT5G61510, AT5G61520, AT5G61550, AT5G61570, AT5G61610, AT5G61660, AT5G61865, AT5G61890, AT5G61990, AT5G61997, AT5G62030, AT5G62110, AT5G62150, AT5G62260, AT5G62280, AT5G62300, AT5G62330, AT5G62350,
AT5G62360, AT5G62370, AT5G62420, AT5G62460, AT5G62560, AT5G62580, AT5G62610, AT5G62620, AT5G62623, AT5G62650, AT5G62720, AT5G62750, AT5G62780, AT5G62820, AT5G62830, AT5G62890, AT5G62900, AT5G62910, AT5G62960, AT5G63065, AT5G63087, AT5G63100, AT5G63168, AT5G63220, AT5G63250,
AT5G63350, AT5G63380, AT5G63490, AT5G63520, AT5G63620, AT5G63700, AT5G63940, AT5G63941, AT5G63990, AT5G64030, AT5G64100, AT5G64110, AT5G64120, AT5G64170, AT5G64250, AT5G64341, AT5G64342, AT5G64343, AT5G64460, AT5G64550, AT5G64552, AT5G64600, AT5G64690, AT5G64735, AT5G64790,
AT5G64850, AT5G64880, AT5G65000, AT5G65015, AT5G65100, AT5G65166, AT5G65170, AT5G65180, AT5G65220, AT5G65290, AT5G65300, AT5G65340, AT5G65400, AT5G65470, AT5G65480, AT5G65575, AT5G65660, AT5G65676, AT5G65685, AT5G65687, AT5G65860, AT5G65925, AT5G66053, AT5G66420, AT5G66440,
AT5G66580, AT5G66600, AT5G66650, AT5G66658, AT5G66670, AT5G66740, AT5G66770, AT5G66780, AT5G66790, AT5G66800, AT5G66815, AT5G66817, AT5G66820, AT5G66830, AT5G66860, AT5G66950, AT5G66980, AT5G67000, AT5G67020, AT5G67120, AT5G67200, AT5G67265, AT5G67290, AT5G67340, AT5G67350,
AT5G67390, AT5G67411, AT5G67488, AT5G67510, AT5G67640, AT5MAT, ATA1, ATA27, AtATG18a, ATATH8, ATB' BETA, ATB' DELTA, ATB' GAMMA, ATBCAT-5, ATBETAFRUCT4, ATBRXL2, ATC, ATCAD4, AtCDC48B, ATCES1, ATCHX1, ATCHX7, ATCRT1, ATCSLA09, ATCSLA15,
ATCTH, ATE1, ATE2F2, ATERDJ2A, ATG12A, ATG18G, ATG18H, ATG8B, ATG8C, ATG8D, ATG8E, ATGA2OX1, ATGA2OX3, ATGP4, ATH9, ATHB-15, ATHB13, ATHM2, ATHM3, ATHXK4, ATI2, ATK2, ATK3, ATL15, ATL2
